GO Biological Process Annotations 2025
Organism: Homo sapiens
Source: Harmonizome
curated annotations of genes with biological processes

SOX9 (primary prostatic bud elongation; The increase in size of the prostatic bud as it forms. (Gene Ontology, GO_0060516))
AIM2, CASP1 (AIM2 inflammasome complex assembly)
HNRNPU (RNA localization to chromatin)
ASF1A, ASF1B, CHAF1A, CHAF1B, NASP, RBBP4 (DNA replication-dependent chromatin assembly)
MTIF2, MTIF3 (mitochondrial translational initiation; The process preceding formation of the peptide bond between the first two amino acids of a protein in a mitochondrion. This includes the formation of a complex of the ribosome, mRNA, and an initiation complex that contains the first aminoacyl-tRNA. (Gene Ontology, GO_0070124))
IL10RA, INAVA, NR1I2, SOX9, TLR4 (intestinal epithelial structure maintenance; A tissue homeostatic process required for the maintenance of the structure of the intestinal epithelium. (Gene Ontology, GO_0060729))
C1QBP, GRSF1, NSUN4, PDE12, PNPT1, SUPV3L1 (mitochondrial RNA catabolic process; The chemical reactions and pathways resulting in the breakdown of RNA transcribed from the mitochondrial genome and occurring in the mitochondrion. (Gene Ontology, GO_0000957))
REST (modification of synaptic structure)
HSP90AA1, HSP90AB1, NAF1, NVL, PTGES3 (telomerase holoenzyme complex assembly)
AFF2, DYRK3, SRPK2, USP50 (nuclear speck organization; A process that is carried out at the cellular level which results in the assembly, arrangement of constituent parts, or disassembly of nuclear specks, a class of nuclear body in which splicing factors are localized. (Gene Ontology, GO_0035063))
IL1RAPL1, PTPRD (trans-synaptic signaling)
RECQL5 (mitotic DNA-templated DNA replication)
PIH1D1, TANK (TORC1 complex assembly)
TAF8 (protein-DNA complex remodeling)
CER1, RPS6KA6 (negative regulation of mesoderm development; Any process that stops, prevents or reduces the frequency, rate or extent of mesoderm development. (Gene Ontology, GO_2000381))
CBLN1, CLSTN3, PTPN13, ROBO2, SLIT3, TLR2 (negative regulation of synapse assembly; Any process that stops, prevents, or reduces the frequency, rate or extent of synapse assembly, the aggregation, arrangement and bonding together of a set of components to form a synapse. (Gene Ontology, GO_0051964))
PLA2G10, PLA2G7 (platelet activating factor catabolic process)
LDHD (lactate catabolic process)
APOA4, BIN1, SNX9 (protein-lipid complex assembly; The aggregation, arrangement and bonding together of proteins and lipids to form a protein-lipid complex. (Gene Ontology, GO_0065005))
SMAD2 (paraxial mesoderm morphogenesis; The process in which the anatomical structures of the paraxial mesoderm are generated and organized. (Gene Ontology, GO_0048340))
HELB (regulation of DNA double-strand break processing)
PNPT1 (polyadenylation-dependent mRNA catabolic process; The chemical reactions and pathways resulting in the breakdown of a messenger RNA (mRNA) molecule, initiated by the enzymatic addition of a sequence of adenylyl residues (polyadenylation) at the 3' end the target mRNA. (Gene Ontology, GO_0071047))
BCDIN3D, LIN28A, LIN28B (negative regulation of pre-miRNA processing; Any process that stops, prevents or reduces the frequency, rate or extent of pre-microRNA processing. (Gene Ontology, GO_2000632))
RPL38, SHQ1 (protein-RNA complex organization)
PFDN5 (RNA polymerase III assembly)
AUP1, RAB7A, SPART (lipophagy)
KMT2D (beta-catenin-TCF complex assembly)
ASTL, MYH9, NLRP5, PLAT, ZP2, ZP4 (prevention of polyspermy; The negative regulation of fertilization process that takes place as part of egg activation, ensuring that only a single sperm fertilizes the egg. (Gene Ontology, GO_0060468))
ERBB4, ROBO2, SALL1, WNT5A (olfactory bulb interneuron differentiation; The process in which a neuroblast acquires specialized features of an interneuron residing in the olfactory bulb. (Gene Ontology, GO_0021889))
RAN, XPO5 (pre-miRNA export from nucleus; Transport of pre-microRNAs (pre-miRNAs) from the nucleus to the cytoplasm. Pre-miRNAs are a ~60-70 nucleotide stem loop intermediate in miRNA production, produced by the nuclear cleavage of a primary miRNA (pri-mRNA) transcript. Pre-miRNAs are transported from the nucleus to the cytoplasm where further cleavage occurs to produce a mature miRNA product. (Gene Ontology, GO_0035281))
